# cfa-miR-211

Organism: Canis lupus familiaris
Source: miRDB v6.0
Method: targets predicted by MirTarget, scored from 50 to 100; a score above 80 is most likely real

Predicted targets, score 80 to 90 (100):
ABRAXAS2, ADCY6, ANKRD13A, ARCN1, ARHGEF33, ARIH2, ATP8B1, BCL2, BRCC3, CAND2, CAPZA1, CCDC126, CCDC146, CCND2, CHL1, CHN2, CNOT6L, CREBL2, CRHBP, DBT, DCUN1D3, DDRGK1, DNAJC24, DVL3, EDIL3,
EEF1E1, ELOVL2, EMCN, FRAS1, GGCX, GID8, GLT6D1, GRAP2, GSK3B, H2AC6, HOOK3, HOXB5, HSPA12A, HSPA4L, IKZF5, IL22RA2, IPO8, ITPR1, JARID2, KHDRBS3, KITLG, KLF12, KLHL42, KXD1, LOC106559612,
LPAR1, MAP7D3, MAP9, MID2, MLLT3, MLXIP, MOBP, NAA35, NCOA7, NOVA1, NTRK2, NUAK1, PPP1R3B, PRKRA, PRMT3, RELL1, RERE, RETSAT, RGS22, RHOBTB1, RPS6KC1, RREB1, SAMD4A, SASH1, SF3B1,
SFRP4, SGIP1, SKI, SLC71A2, SLC7A14, SLCO1A2, SORBS2, SPATA16, ST7, TANC2, TAOK1, TENT5A, TMEM178B, TMOD3, TUBD1, UTP3, WEE1, WNK1, YIPF6, YIPF7, ZBTB8B, ZCCHC14, ZDHHC14, ZNF451, ZNF521

Predicted targets, score 90 to 100 (72):
- SDHD (succinate dehydrogenase complex subunit D)
- RTKN2 (rhotekin 2)
- NRBF2 (nuclear receptor binding factor 2)
- VGLL3 (vestigial like family member 3)
- ELAVL3 (ELAV like RNA binding protein 3)
- CAMK1 (calcium/calmodulin dependent protein kinase I)
- OGFOD2 (2-oxoglutarate and iron dependent oxygenase domain containing 2)
- BEX5 (brain expressed X-linked 5)
- FHIP1B (FHF complex subunit HOOK interacting protein 1B)
- EXOC6B (exocyst complex component 6B)
- PTPRD (protein tyrosine phosphatase receptor type D)
- TTYH1 (tweety family member 1)
- SLC16A6 (solute carrier family 16 member 6)
- HGSNAT (heparan-alpha-glucosaminide N-acetyltransferase)
- DNM2 (dynamin 2)
- ABCB10 (ATP binding cassette subfamily B member 10)
- DNAJC13 (DnaJ heat shock protein family (Hsp40) member C13)
- APPL1 (adaptor protein, phosphotyrosine interacting with PH domain and leucine zipper 1)
- RIMS2 (regulating synaptic membrane exocytosis 2)
- STXBP5 (syntaxin binding protein 5)
- UBA6 (ubiquitin like modifier activating enzyme 6)
- CPNE8 (copine 8)
- SIRT1 (sirtuin 1)
- LPP (LIM domain containing preferred translocation partner in lipoma)
- FSAF1 (40S small subunit processome assembly factor 1)
- EPHA7 (EPH receptor A7)
- DNAAF9 (dynein axonemal assembly factor 9)
- PRRX1 (paired related homeobox 1)
- MGAT3 (beta-1,4-mannosyl-glycoprotein 4-beta-N-acetylglucosaminyltransferase)
- LOC487476 (rho GTPase-activating protein 11A)
- TGFBR2 (transforming growth factor beta receptor 2)
- SMIM13 (small integral membrane protein 13)
- H2BC4 (H2B clustered histone 4)
- PID1 (phosphotyrosine interaction domain containing 1)
- B3GNT5 (UDP-GlcNAc:betaGal beta-1,3-N-acetylglucosaminyltransferase 5)
- NBEA (neurobeachin)
- SLC43A1 (solute carrier family 43 member 1)
- EIF2AK3 (eukaryotic translation initiation factor 2 alpha kinase 3)
- GRM7 (glutamate metabotropic receptor 7)
- AP1S2 (adaptor related protein complex 1 subunit sigma 2)
- HYCC1 (hyccin PI4KA lipid kinase complex subunit 1)
- COX5A (cytochrome c oxidase subunit Va)
- ACSL4 (acyl-CoA synthetase long chain family member 4)
- ZMPSTE24 (zinc metallopeptidase STE24)
- DNAJC14 (DnaJ heat shock protein family (Hsp40) member C14)
- LHX9 (LIM homeobox 9)
- CD226 (CD226 molecule)
- RXFP1 (relaxin family peptide receptor 1)
- EZR (ezrin)
- PURA (purine rich element binding protein A)
- JPH3 (junctophilin 3)
- PRXL2C (peroxiredoxin like 2C)
- FBXW7 (F-box and WD repeat domain containing 7)
- GLIS3 (GLIS family zinc finger 3)
- SEC24D (SEC24 homolog D, COPII coat complex component)
- MTMR6 (myotubularin related protein 6)
- FBN2 (fibrillin 2)
- CHP1 (calcineurin like EF-hand protein 1)
- COMMD10 (COMM domain containing 10)
- CFAP299 (cilia and flagella associated protein 299)
- NDUFAF4 (NADH:ubiquinone oxidoreductase complex assembly factor 4)
- NRG3 (neuregulin 3)
- RUBCN (rubicon autophagy regulator)
- HTT (huntingtin)
- FRS2 (fibroblast growth factor receptor substrate 2)
- PPP1R36 (protein phosphatase 1 regulatory subunit 36)
- LOC106558237 (histone H3-4-like)
- C17H2orf68 (chromosome 17 C2orf68 homolog)
- KLHL29 (kelch like family member 29)
- HNRNPA2B1 (heterogeneous nuclear ribonucleoprotein A2/B1)
- TCF12 (transcription factor 12)
- SLC12A6 (solute carrier family 12 member 6)

Transcript models since retired from RefSeq, score 80 or more (346):
XM_014119075, XM_014118156, XM_014120126, XM_005621809, XM_005620586, XM_536826, XM_014113695, XM_014117753, XM_537067, XM_014112919, XM_005629339, XM_005615330, XM_014118570, XM_005628451, XM_014108330, XM_005625611, XM_014118574, XM_014119805, XM_005637356, XM_014118567, XM_859342, XM_005641432, XM_005640018, XM_014108787, XM_014119424,
XM_847746, XM_005637886, XM_014108667, XM_014114371, XM_005617212, XM_005640081, XM_005618218, XM_014112917, XM_005626698, XM_014111077, XM_014120108, XM_005637407, XM_005620430, XM_014120110, XM_014119073, XM_014117752, XM_014108334, XM_014108332, XM_005617335, XM_014120107, XM_014119419, XM_014112333, XM_014106672, XM_014110585, XM_014115967,
XM_014120120, XM_005638156, XM_014119420, XM_014107375, XM_005617273, XM_003433916, XM_014120067, XM_014113688, XM_014113910, XM_005638451, XM_014108664, XM_014116432, XM_005636976, XM_005617214, XM_014108666, XM_014117756, XM_005624237, XM_005629377, XM_005629425, XM_005620881, XM_014106673, XM_014106300, XM_005640284, XM_014118560, XM_005615498,
XM_005628762, XM_014117757, XM_014120239, XM_005626040, XM_014110586, XM_846412, XM_014118573, XM_014113869, XM_014118562, XM_005629556, XM_005626699, XM_014120124, XM_014108670, XM_014112338, XM_538883, XM_014108331, XM_014118693, XM_531791, XM_005637072, XM_005635275, XM_858579, XM_014117754, XM_005641342, XM_014119423, XM_014110055,
XM_014106299, XM_014108326, XM_014107934, XM_014113870, XM_859395, XM_014121674, XM_005617584, XM_005635468, XM_005629555, XM_005638070, XM_005615922, XM_014113698, XM_532048, XM_005621270, XM_014118561, XM_014110860, XM_005621807, XM_014118564, XM_014108342, XM_014120117, XM_005636120, XM_005639821, XM_014112542, XM_005615923, XM_014118568,
XM_005640336, XM_014119963, XM_014121374, XM_005630882, XM_014121646, XM_014108327, XM_005630990, XM_014106336, XM_014113758, XM_014112918, XM_014120114, XM_005641343, XM_005619378, XM_014112262, XM_005641341, XM_014108671, XM_014117349, XM_014116460, XM_005623743, XM_005627854, XM_005639819, XM_014116950, XM_005636119, XM_014111215, XM_005628697,
XM_014110051, XM_005618655, XM_005627803, XM_005624321, XM_861076, XM_014110053, XM_014114369, XM_005627853, XM_014112930, XM_005632576, XM_544163, XM_014110369, XM_005618904, XM_014113690, XM_014108345, XM_005629374, XM_014111889, XM_014118559, XM_014109015, XM_014121675, XM_014119421, XM_014108333, XM_014114417, XM_537972, XM_544432,
XM_014122624, XM_014120106, XM_539752, XM_014108325, XM_005624234, XM_005634850, XM_014106366, XM_005620197, XM_014113687, XM_005628758, XM_005638450, XM_014108732, XM_014108339, XM_014117695, XM_014110776, XM_005631824, XM_005620882, XM_014120125, XM_531674, XM_014110706, XM_014120116, XM_014107554, XM_014113691, XM_014118122, XM_014110054,
XM_014120046, XM_544601, XM_005639820, XM_014117755, XM_014118571, XM_014109432, XM_005616152, XM_005634031, XM_005635274, XM_014114368, XM_545196, XM_014114370, XM_005640013, XM_005615333, XM_005642048, XM_005640281, XM_014115493, XM_014120105, XM_005619649, XM_014109179, XM_005628760, XM_005624238, XM_014120112, XM_532184, XM_005615928,
XM_014116360, XM_014106674, XM_005635798, XM_005632577, XM_014119117, XM_005626043, XM_005634849, XM_014115057, XM_535279, XM_014106251, XM_014120113, XM_005635797, XM_014111078, XM_005627846, XM_005637077, XM_014121673, XM_014108329, XM_546342, XM_535225, XM_532635, XM_014120749, XM_005623069, XM_848443, XM_005641159, XM_005625858,
XM_005617274, XM_005620431, XM_005631555, XM_014120111, XM_014113692, XM_014119729, XM_005618908, XM_014120122, XM_005639109, XM_014117223, XM_005640337, XM_014106337, XM_014118572, XM_014108665, XM_014116396, XM_014106563, XM_005624322, XM_005619379, XM_534280, XM_005640334, XM_005627848, XM_005638069, XM_005631207, XM_005637074, XM_014107936,
XM_014110052, XM_014106564, XM_014108668, XM_014120131, XM_845953, XM_005638713, XM_005640494, XM_005621454, XM_005616153, XM_014108328, XM_014111919, XM_545499, XM_005628761, XM_014118694, XM_014111918, XM_014118558, XM_005628961, XM_005641340, XM_014118569, XM_014120121, XM_014108335, XM_005624323, XM_014117281, XM_005638071, XM_014106568,
XM_014110568, XM_014122627, XM_005618880, XM_005634032, XM_014119743, XM_014119834, XM_005624236, XM_005639818, XM_014110584, XM_014108340, XM_014120123, XM_014119422, XM_014120109, XM_014114372, XM_014118095, XM_005615618, XM_005638449, XM_014118563, XM_005628962, XM_845104, XM_014109415, XM_005627859, XM_014118806, XM_005622962, XM_005618657,
XM_014120115, XM_005639759, XM_005640282, XM_005641339, XM_544407, XM_005617213, XM_005630989, XM_014113911, XM_014121672, XM_014106874, XM_014119742, XM_005626917, XM_014113689, XM_014109430, XM_014117487, XM_005626044, XM_005628759, XM_005640034, XM_014107430, XM_014118566, XM_014118837
